Drosophila sechellia: curated Gene Ontology annotations
Source: UniProt-GOA
Evidence codes: IDA direct assay; IMP mutant phenotype; ISS sequence or structural similarity; ND no data

DNA synthesis involved in double-strand break repair via homologous recombination (biological process, GO:0043150)
- Brca2 (Breast cancer type 2 susceptibility protein homolog): involved in, ISS

L-tryptophan catabolic process (biological process, GO:0006569)
- v (Tryptophan 2,3-dioxygenase): involved in, ISS

Mo-molybdopterin cofactor biosynthetic process (biological process, GO:0006777)
- Mocs2A (Molybdopterin synthase sulfur carrier subunit): involved in, ISS
- Uba4 (Adenylyltransferase and sulfurtransferase MOCS3): involved in, ISS
- Mocs2B (Molybdopterin synthase catalytic subunit): involved in, ISS

anaphase-promoting complex-dependent catabolic process (biological process, GO:0031145)
- GM13299 (Ubiquitin-conjugating enzyme E2 S): involved in, ISS

biological_process (biological process, GO:0008150)
- cbx (Protein crossbronx): involved in, ND
- GM11335 (NAD(P)H-hydrate epimerase): involved in, ND
- GM11956 (DM7 family protein GM11956): involved in, ND
- GM15681 (L-asparaginase-like protein GM15681): involved in, ND
- GM13534 (NFU1 iron-sulfur cluster scaffold homolog, mitochondrial): involved in, ND
- GM11958 (DM7 family protein GM11958): involved in, ND
- GM19805 (Protein crossbronx-like): involved in, ND

cGMP metabolic process (biological process, GO:0046068)
- Pde6 (cGMP-specific 3',5'-cyclic phosphodiesterase): involved in, ISS

calcium ion homeostasis (biological process, GO:0055074)
- Nmdar1 (Glutamate [NMDA] receptor subunit 1): involved in, ISS

cell adhesion (biological process, GO:0007155)
- otk (Tyrosine-protein kinase-like otk): involved in, ISS

chemical synaptic transmission (biological process, GO:0007268)
- Nmdar1: involved in, ISS

chromatin organization (biological process, GO:0006325)
- Sgf11 (SAGA-associated factor 11 homolog): involved in, ISS

chromatin remodeling (biological process, GO:0006338)
- Art4 (Histone-arginine methyltransferase CARMER): involved in, ISS

cytoskeleton-dependent intracellular transport (biological process, GO:0030705)
- hook (Protein hook): involved in, ISS

defense response to Gram-negative bacterium (biological process, GO:0050829)
- CecC (Cecropin-C): involved in, ISS
- CecB (Cecropin-B): involved in, ISS PMID:2390977

defense response to Gram-positive bacterium (biological process, GO:0050830)
- CecC: involved in, ISS
- Anp (Andropin): involved in, ISS PMID:1899226
- CecB: involved in, ISS PMID:2390977

detection of chemical stimulus involved in sensory perception of smell (biological process, GO:0050911)
- IR75a (Ionotropic receptor 75a): involved in, IMP PMID:27776356

determination of adult lifespan (biological process, GO:0008340)
- hook: involved in, ISS

dorsal/ventral pattern formation (biological process, GO:0009953)
- eca (Transmembrane emp24 domain-containing protein eca): involved in, ISS

embryo development ending in birth or egg hatching (biological process, GO:0009792)
- kay (Transcription factor kayak): involved in, ISS

endocytosis (biological process, GO:0006897)
- hook: involved in, ISS

epigenetic regulation of gene expression (biological process, GO:0040029)
- caly (Ubiquitin carboxyl-terminal hydrolase calypso): involved in, ISS

exit from mitosis (biological process, GO:0010458)
- GM13299: involved in, ISS

flagellated sperm motility (biological process, GO:0030317)
- asun (Protein asunder): involved in, ISS

germ-line stem cell population maintenance (biological process, GO:0030718)
- Usp36 (Ubiquitin carboxyl-terminal hydrolase 36): involved in, ISS
- mael (Protein maelstrom): involved in, ISS

glucose homeostasis (biological process, GO:0042593)
- foxo (Forkhead box protein O): involved in, ISS

heterochromatin formation (biological process, GO:0031507)
- caly: involved in, ISS

imaginal disc-derived wing margin morphogenesis (biological process, GO:0008587)
- wls (Protein wntless): involved in, ISS

insulin receptor signaling pathway (biological process, GO:0008286)
- chico (Insulin receptor substrate 1): involved in, ISS

insulin-like growth factor receptor signaling pathway (biological process, GO:0048009)
- chico: involved in, ISS

ionotropic glutamate receptor signaling pathway (biological process, GO:0035235)
- Nmdar1: involved in, ISS

iron-sulfur cluster assembly (biological process, GO:0016226)
- GM20417 (Probable cytosolic Fe-S cluster assembly factor GM20417): involved in, ISS
- Nubp1 (Cytosolic Fe-S cluster assembly factor Nubp1 homolog): involved in, ISS

lipid metabolic process (biological process, GO:0006629)
- sws (Neuropathy target esterase sws): involved in, ISS

long-term memory (biological process, GO:0007616)
- Nmdar1: involved in, ISS

mRNA export from nucleus (biological process, GO:0006406)
- e(y)2 (Enhancer of yellow 2 transcription factor): involved in, ISS

maintenance of mitotic sister chromatid cohesion (biological process, GO:0034088)
- Dsec\GM13622 (Nipped-B protein): involved in, ISS
- GM24202 (MAU2 chromatid cohesion factor homolog): involved in, ISS

male meiosis chromosome separation (biological process, GO:0051308)
- tef (Protein teflon): involved in, ISS

male-specific antibacterial humoral response (biological process, GO:0006962)
- Anp: involved in, ISS PMID:1899226

maturation of LSU-rRNA from tricistronic rRNA transcript (SSU-rRNA, 5.8S rRNA, LSU-rRNA) (biological process, GO:0000463)
- GM12330 (Pescadillo homolog): involved in, ISS
- GM11446 (Ribosome biogenesis protein WDR12 homolog): involved in, ISS

meiotic DNA repair synthesis involved in reciprocal meiotic recombination (biological process, GO:0010778)
- Brca2: involved in, ISS

meiotic metaphase chromosome alignment (biological process, GO:0051311)
- Spc25 (Kinetochore protein Spc25): involved in, ISS PMID:17333235

meiotic recombination checkpoint signaling (biological process, GO:0051598)
- Brca2: involved in, ISS

meiotic spindle organization (biological process, GO:0000212)
- Spc25: involved in, ISS PMID:17333235

membrane organization (biological process, GO:0061024)
- sws: involved in, ISS

microtubule severing (biological process, GO:0051013)
- spas (Spastin): involved in, ISS

mitochondrial DNA replication (biological process, GO:0006264)
- Dsec\GM12211 (DNA 5'-3' helicase): involved in, ISS

mitochondrial electron transport, succinate to ubiquinone (biological process, GO:0006121)
- GM20523 (Succinate dehydrogenase assembly factor 2-B, mitochondrial): involved in, ISS
- GM20711 (Succinate dehydrogenase assembly factor 2-A, mitochondrial): involved in, ISS

mitochondrial translation (biological process, GO:0032543)
- mRRF2 (Ribosome-releasing factor 2, mitochondrial): involved in, ISS

mitochondrial translational elongation (biological process, GO:0070125)
- mEFG1 (Elongation factor G, mitochondrial): involved in, ISS

negative regulation of DNA-templated transcription (biological process, GO:0045892)
- GM12339 (Bifunctional lysine-specific demethylase and histidyl-hydroxylase NO66): involved in, ISS
- mael: involved in, ISS

negative regulation of cell growth (biological process, GO:0030308)
- foxo: involved in, ISS

negative regulation of cell population proliferation (biological process, GO:0008285)
- foxo: acts upstream of, ISS

negative regulation of insulin receptor signaling pathway (biological process, GO:0046627)
- foxo: involved in, ISS

negative regulation of macroautophagy (biological process, GO:0016242)
- Usp36: involved in, ISS

negative regulation of mitotic recombination (biological process, GO:0045950)
- WRNexo (3'-5' exonuclease): involved in, ISS

negative regulation of synaptic assembly at neuromuscular junction (biological process, GO:0045886)
- dbo (Kelch-like protein diablo): involved in, ISS
- Fsn (F-box/SPRY domain-containing protein 1): involved in, ISS

negative regulation of translation (biological process, GO:0017148)
- smg (Protein Smaug): involved in, ISS

neuromuscular synaptic transmission (biological process, GO:0007274)
- Fsn: involved in, ISS

neuron apoptotic process (biological process, GO:0051402)
- sws: involved in, ISS

nuclear-transcribed mRNA catabolic process, nonsense-mediated decay (biological process, GO:0000184)
- GM11479 (Nonsense-mediated mRNA decay factor SMG8): involved in, ISS

nucleosome assembly (biological process, GO:0006334)
- His4 (Histone H4): involved in, ISS; involved in, ISS PMID:14676429

olfactory learning (biological process, GO:0008355)
- Nmdar1: involved in, ISS

peptidyl-arginine methylation, to asymmetrical-dimethyl arginine (biological process, GO:0019919)
- Art4: involved in, ISS

phosphatidylcholine metabolic process (biological process, GO:0046470)
- sws: involved in, ISS

photoreceptor cell differentiation (biological process, GO:0046530)
- flower (Calcium channel flower): involved in, ISS

piRNA processing (biological process, GO:0034587)
- mael: involved in, ISS

positive regulation of DNA-templated transcription (biological process, GO:0045893)
- Eaf (Ell-associated factor Eaf): involved in, ISS
- Sgf11: involved in, ISS

positive regulation of Wnt signaling pathway (biological process, GO:0030177)
- wls: involved in, ISS

positive regulation of hippo signaling (biological process, GO:0035332)
- Kibra (Protein kibra): involved in, ISS

positive regulation of meiotic DNA double-strand break formation (biological process, GO:1903343)
- Dsec\GM16934 (RING-type domain-containing protein): involved in, ISS
- Dsec\GM19246 (RING-type domain-containing protein): involved in, ISS

positive regulation of microtubule polymerization (biological process, GO:0031116)
- Jupiter (Microtubule-associated protein Jupiter): involved in, ISS

positive regulation of protein secretion (biological process, GO:0050714)
- wls: involved in, ISS

positive regulation of transcription by RNA polymerase II (biological process, GO:0045944)
- e(y)2: involved in, ISS

primary miRNA processing (biological process, GO:0031053)
- Ars2 (Serrate RNA effector molecule homolog): involved in, ISS

protein N-linked glycosylation (biological process, GO:0006487)
- GM20604 (Dolichyl-diphosphooligosaccharide--protein glycosyltransferase subunit 4): involved in, ISS

protein adenylylation (biological process, GO:0018117)
- GM18629 (Protein adenylyltransferase Fic): involved in, ISS

protein autoprocessing (biological process, GO:0016540)
- hh (Protein hedgehog): involved in, ISS

protein deglycosylation (biological process, GO:0006517)
- GM21137 (Putative N(4)-(beta-N-acetylglucosaminyl)-L-asparaginase GM21137): involved in, ISS

protein deubiquitination (biological process, GO:0016579)
- Usp36: involved in, ISS

protein maturation (biological process, GO:0051604)
- Ciao1 (Probable cytosolic iron-sulfur protein assembly protein Ciao1): involved in, ISS

protein-FAD linkage (biological process, GO:0018293)
- GM20523: involved in, ISS
- GM20711: involved in, ISS

regulation of DNA-templated transcription (biological process, GO:0006355)
- Art4: involved in, ISS
- foxo: involved in, ISS

regulation of cell population proliferation (biological process, GO:0042127)
- RpS21 (Small ribosomal subunit protein eS21): involved in, ISS

regulation of circadian sleep/wake cycle, sleep (biological process, GO:0045187)
- qvr (UPAR/Ly6 domain-containing protein qvr): involved in, ISS

regulation of double-strand break repair via homologous recombination (biological process, GO:0010569)
- GM12432 (Regulator of telomere elongation helicase 1 homolog): involved in, ISS

regulation of fertilization (biological process, GO:0080154)
- asun: involved in, ISS

regulation of intracellular protein transport (biological process, GO:0033157)
- wls: involved in, ISS

regulation of lipid metabolic process (biological process, GO:0019216)
- foxo: involved in, ISS

regulation of membrane potential (biological process, GO:0042391)
- Nmdar1: involved in, ISS

regulation of mitotic cell cycle (biological process, GO:0007346)
- asun: involved in, ISS

regulation of translational initiation (biological process, GO:0006446)
- eIF3a (Eukaryotic translation initiation factor 3 subunit A): involved in, ISS
- eIF3d1 (Eukaryotic translation initiation factor 3 subunit D-1): involved in, ISS
- eIF3b (Eukaryotic translation initiation factor 3 subunit B): involved in, ISS
- eIF3d2 (Eukaryotic translation initiation factor 3 subunit D-2): involved in, ISS

regulatory ncRNA-mediated gene silencing (biological process, GO:0031047)
- mael: involved in, ISS

regulatory ncRNA-mediated post-transcriptional gene silencing (biological process, GO:0035194)
- Ars2: involved in, ISS

response to UV (biological process, GO:0009411)
- TotB (Protein Turandot B): involved in, ISS
- TotA1 (Protein Turandot A1/2): involved in, ISS
- TotF (Protein Turandot F): involved in, ISS
- TotZ (Protein Turandot Z): involved in, ISS
- TotC (Protein Turandot C): involved in, ISS

response to bacterium (biological process, GO:0009617)
- TotA1: involved in, ISS
- TotF: involved in, ISS
- TotX1 (Protein Turandot X1/X2): involved in, ISS

response to cold (biological process, GO:0009409)
- TotA1: involved in, ISS

response to gravity (biological process, GO:0009629)
- shep (Protein alan shepard): involved in, ISS

response to heat (biological process, GO:0009408)
- TotB: involved in, ISS
- TotE (Protein Turandot E): involved in, ISS
- TotA1: involved in, ISS
- TotF: involved in, ISS
- TotX1: involved in, ISS
- TotZ: involved in, ISS
- TotC: involved in, ISS

response to mechanical stimulus (biological process, GO:0009612)
- TotA1: involved in, ISS

response to oxidative stress (biological process, GO:0006979)
- TotA1: involved in, ISS
- TotX1: involved in, ISS
- TotZ: involved in, ISS
- TotC: involved in, ISS

response to water deprivation (biological process, GO:0009414)
- TotA1: involved in, ISS

retinal ganglion cell axon guidance (biological process, GO:0031290)
- otk: involved in, ISS

ribosomal small subunit biogenesis (biological process, GO:0042274)
- Mat89Ba (Nucleolar protein 6): involved in, ISS

ribosome disassembly (biological process, GO:0032790)
- mRRF2: involved in, ISS

segment polarity determination (biological process, GO:0007367)
- hh: involved in, ISS
- wls: involved in, ISS

segment specification (biological process, GO:0007379)
- crm (Protein cramped): involved in, ISS PMID:9310333

sex differentiation (biological process, GO:0007548)
- janB (Sex-regulated protein janus-B): involved in, ISS

smooth muscle contraction (biological process, GO:0006939)
- Dsk (Drosulfakinins): involved in, ISS

smoothened signaling pathway (biological process, GO:0007224)
- iHog (Interference hedgehog): involved in, ISS

somatic stem cell population maintenance (biological process, GO:0035019)
- Usp36: involved in, ISS

sperm individualization (biological process, GO:0007291)
- soti (Male-specific protein scotti): involved in, ISS

spermatogenesis (biological process, GO:0007283)
- mael: involved in, ISS

synaptic vesicle endocytosis (biological process, GO:0048488)
- flower: involved in, ISS

tRNA splicing, via endonucleolytic cleavage and ligation (biological process, GO:0006388)
- cbc (Protein CLP1 homolog): involved in, ISS

tRNA thio-modification (biological process, GO:0034227)
- GM17005 (Cytoplasmic tRNA 2-thiolation protein 2): involved in, ISS
- GM20632 (Cytoplasmic tRNA 2-thiolation protein 1): involved in, ISS

tRNA wobble uridine modification (biological process, GO:0002098)
- GM17005: involved in, ISS
- GM20632: involved in, ISS

telomere capping (biological process, GO:0016233)
- cav (Telomere-binding protein cav): involved in, ISS

trehalose transport (biological process, GO:0015771)
- Tret1-1 (Facilitated trehalose transporter Tret1-1): involved in, ISS
- Tret1-2 (Facilitated trehalose transporter Tret1-2 homolog): NOT involved in, ISS

vitelline membrane formation involved in chorion-containing eggshell formation (biological process, GO:0007305)
- Vm32E (Vitelline membrane protein Vm32E): involved in, ISS

vitellogenesis (biological process, GO:0007296)
- chico: involved in, ISS

Golgi membrane (cellular component, GO:0000139)
- wls: located in, ISS

NMDA selective glutamate receptor complex (cellular component, GO:0017146)
- Nmdar1: part of, ISS

Ndc80 complex (cellular component, GO:0031262)
- Spc25: part of, ISS; part of, ISS PMID:17333235

P granule (cellular component, GO:0043186)
- mael: located in, ISS

PR-DUB complex (cellular component, GO:0035517)
- caly: part of, ISS

PeBoW complex (cellular component, GO:0070545)
- GM11446: part of, ISS

SAGA complex (cellular component, GO:0000124)
- e(y)2: part of, ISS
- Sgf11: part of, ISS

SMC loading complex (cellular component, GO:0032116)
- Dsec\GM13622: part of, ISS
- GM24202: part of, ISS

autosome (cellular component, GO:0030849)
- tef: located in, ISS

cell body (cellular component, GO:0044297)
- IR75a: located in, IDA PMID:27776356

cellular_component (cellular component, GO:0005575)
- cbx: is active in, ND
- cue (Protein cueball): is active in, ND
- GM11335: is active in, ND
- GM11956: is active in, ND
- GM15681: is active in, ND
- GM13534: is active in, ND
- GM11958: is active in, ND
- GM19805: is active in, ND

centrosome (cellular component, GO:0005813)
- spas: located in, ISS

chromatin (cellular component, GO:0000785)
- GM24202: located in, ISS
- caly: located in, ISS

chromosome (cellular component, GO:0005694)
- Mat89Ba: located in, ISS
- crm: located in, ISS

condensed nuclear chromosome (cellular component, GO:0000794)
- Mat89Ba: located in, ISS

cytoplasm (cellular component, GO:0005737)
- IntS3 (Integrator complex subunit 3 homolog): located in, ISS
- smg: located in, ISS
- Art4: located in, ISS
- GM10981 (Diacylglycerol kinase eta): located in, ISS
- hh: located in, ISS
- king-tubby (Protein king tubby): located in, ISS
- asun: located in, ISS
- RpS21: located in, ISS
- foxo: located in, ISS
- chico: located in, ISS
- Jupiter: located in, ISS
- PrBP (Probable cGMP 3',5'-cyclic phosphodiesterase subunit delta): located in, ISS
- mael: located in, ISS

cytosol (cellular component, GO:0005829)
- Mocs2A: located in, ISS
- Uba4: located in, ISS
- GM17005: located in, ISS
- Mocs2B: located in, ISS
- GM20632: located in, ISS
- Nubp1: located in, ISS
- Jupiter: located in, ISS

dendrite (cellular component, GO:0030425)
- IR75a: located in, IDA PMID:27776356

endoplasmic reticulum membrane (cellular component, GO:0005789)
- sws: located in, ISS; is active in, ISS
- wls: located in, ISS

endosome (cellular component, GO:0005768)
- hook: located in, ISS
- flower: located in, ISS

endosome membrane (cellular component, GO:0010008)
- wls: located in, ISS

eukaryotic translation initiation factor 3 complex (cellular component, GO:0005852)
- eIF3a: part of, ISS
- eIF3d1: part of, ISS
- eIF3b: part of, ISS
- eIF3d2: part of, ISS

extracellular region (cellular component, GO:0005576)
- CecC: located in, ISS
- TotB: located in, ISS
- CecA1 (Cecropin-A1): located in, ISS PMID:2390977
- TotE: located in, ISS
- SP (Sex peptide): located in, ISS
- Manf (Mesencephalic astrocyte-derived neurotrophic factor homolog): located in, ISS
- Anp: located in, ISS PMID:1899226
- TotA1: located in, ISS
- CecB: located in, ISS PMID:2390977
- TotF: located in, ISS
- TotX1: located in, ISS
- Vm32E: located in, ISS
- Dsk: located in, ISS
- TotZ: located in, ISS
- TotC: located in, ISS

intracellular membrane-bounded organelle (cellular component, GO:0043231)
- chico: located in, ISS

lysosome (cellular component, GO:0005764)
- GM21137: located in, ISS

membrane (cellular component, GO:0016020)
- GM18629: located in, ISS
- Pde6: located in, ISS
- iHog: located in, ISS

membrane raft (cellular component, GO:0045121)
- qvr: located in, ISS

microtubule associated complex (cellular component, GO:0005875)
- Jupiter: part of, ISS

mitochondrial inner membrane (cellular component, GO:0005743)
- mt:CoI (Cytochrome c oxidase subunit 1): located in, ISS
- mt:Cyt-b (Cytochrome b): located in, ISS

mitochondrial intermembrane space (cellular component, GO:0005758)
- HtrA2 (Serine protease HTRA2, mitochondrial): located in, ISS

mitochondrial membrane (cellular component, GO:0031966)
- HtrA2: located in, ISS

mitochondrial nucleoid (cellular component, GO:0042645)
- Dsec\GM12211: located in, ISS

mitochondrial outer membrane (cellular component, GO:0005741)
- Pgam5 (Serine/threonine-protein phosphatase Pgam5, mitochondrial): located in, ISS

mitochondrion (cellular component, GO:0005739)
- GM20523: located in, ISS
- GM20711: located in, ISS

molybdopterin synthase complex (cellular component, GO:1990140)
- Mocs2A: part of, ISS
- Mocs2B: part of, ISS

muscle myosin complex (cellular component, GO:0005859)
- Mlc1 (Myosin alkali light chain 1): part of, ISS PMID:3106119

neuromuscular junction (cellular component, GO:0031594)
- wls: located in, ISS
- Fsn: located in, ISS

nuclear pore (cellular component, GO:0005643)
- e(y)2: part of, ISS

nucleolus (cellular component, GO:0005730)
- GM12330: located in, ISS
- Usp36: located in, ISS

nucleoplasm (cellular component, GO:0005654)
- GM12330: located in, ISS
- Eaf: located in, ISS
- Ars2: located in, ISS
- GM24202: located in, ISS

nucleosome (cellular component, GO:0000786)
- His4: part of, ISS; part of, ISS PMID:14676429

nucleus (cellular component, GO:0005634)
- IntS3: located in, ISS
- Brca2: located in, ISS
- Art4: located in, ISS
- cav: located in, ISS
- GM12339: located in, ISS
- hh: located in, ISS
- king-tubby: located in, ISS
- asun: located in, ISS
- Eaf: located in, ISS
- foxo: located in, ISS
- chico: located in, ISS
- crm: located in, ISS; located in, ISS PMID:9310333
- GM12432: located in, ISS
- GM24202: located in, ISS
- kay: located in, ISS
- caly: located in, ISS
- ohgt (Protein cereblon): located in, ISS
- WRNexo: located in, ISS
- Jupiter: located in, ISS
- PrBP: located in, ISS
- tef: located in, ISS
- Spc25: located in, ISS
- mael: located in, ISS

oligosaccharyltransferase complex (cellular component, GO:0008250)
- GM20604: part of, ISS

perinuclear region of cytoplasm (cellular component, GO:0048471)
- mael: located in, ISS

plasma membrane (cellular component, GO:0005886)
- Tret1-1: located in, ISS
- qvr: located in, ISS
- Nmdar1: located in, ISS
- otk: located in, ISS
- hh: located in, ISS
- Pde6: located in, ISS
- wls: located in, ISS
- Tret1-2: located in, ISS
- Snmp1 (Sensory neuron membrane protein 1): located in, ISS
- Ras85D (Ras-like protein 1): located in, ISS

postsynaptic density (cellular component, GO:0014069)
- Nmdar1: located in, ISS

postsynaptic membrane (cellular component, GO:0045211)
- Nmdar1: located in, ISS
- wls: located in, ISS

presynaptic membrane (cellular component, GO:0042734)
- wls: located in, ISS
- flower: located in, ISS

recombination nodule (cellular component, GO:0005713)
- Dsec\GM16934: located in, ISS
- Dsec\GM19246: located in, ISS

ribosome (cellular component, GO:0005840)
- RpS21: located in, ISS

rough endoplasmic reticulum (cellular component, GO:0005791)
- RpS21: located in, ISS

small-subunit processome (cellular component, GO:0032040)
- Mat89Ba: part of, ISS

synapse (cellular component, GO:0045202)
- hook: located in, ISS
- Fsn: located in, ISS

synaptic vesicle membrane (cellular component, GO:0030672)
- wls: located in, ISS
- flower: located in, ISS

synaptonemal complex (cellular component, GO:0000795)
- Dsec\GM16934: located in, ISS
- Dsec\GM19246: located in, ISS

tRNA-intron endonuclease complex (cellular component, GO:0000214)
- cbc: part of, ISS

telomere cap complex (cellular component, GO:0000782)
- cav: part of, ISS

2-oxoglutarate-dependent dioxygenase activity (molecular function, GO:0016706)
- GM12339: enables, ISS

3',5'-cyclic-GMP phosphodiesterase activity (molecular function, GO:0047555)
- Pde6: enables, ISS

3'-5' exonuclease activity (molecular function, GO:0008408)
- WRNexo: enables, ISS

5'-3' DNA helicase activity (molecular function, GO:0043139)
- Dsec\GM12211: enables, ISS

AMPylase activity (molecular function, GO:0070733)
- GM18629: enables, ISS

ATP binding (molecular function, GO:0005524)
- GM12432: enables, ISS

DNA binding (molecular function, GO:0003677)
- kay: enables, ISS
- His4: enables, ISS PMID:14676429; enables, ISS

DNA helicase activity (molecular function, GO:0003678)
- GM12432: enables, ISS

DNA-binding transcription factor activity (molecular function, GO:0003700)
- foxo: enables, ISS

GPI anchor binding (molecular function, GO:0034235)
- qvr: enables, ISS

GTPase activity (molecular function, GO:0003924)
- mEFG1: enables, ISS
- mRRF2: enables, ISS
- Ras85D: enables, ISS

L-tryptophan 2,3-dioxygenase activity (molecular function, GO:0004833)
- v: enables, ISS

N4-(beta-N-acetylglucosaminyl)-L-asparaginase activity (molecular function, GO:0003948)
- GM21137: enables, ISS

Wnt-protein binding (molecular function, GO:0017147)
- wls: enables, ISS

alpha-amylase activity (molecular function, GO:0004556)
- Amyrel (Alpha-amylase-related protein): enables, ISS

carboxylic ester hydrolase activity (molecular function, GO:0052689)
- sws: enables, ISS

cell adhesion molecule binding (molecular function, GO:0050839)
- otk: enables, ISS

cholesterol-protein transferase activity (molecular function, GO:0140853)
- hh: enables, ISS

chromatin binding (molecular function, GO:0003682)
- caly: enables, ISS

chromatin insulator sequence binding (molecular function, GO:0043035)
- e(y)2: enables, ISS

cysteine-type deubiquitinase activity (molecular function, GO:0004843)
- Usp36: enables, ISS
- caly: enables, ISS

cytochrome-c oxidase activity (molecular function, GO:0004129)
- mt:CoI: enables, ISS

endopeptidase activity (molecular function, GO:0004175)
- hh: enables, ISS

glutamate-gated receptor activity (molecular function, GO:0004970)
- Nmdar1: enables, ISS

heme binding (molecular function, GO:0020037)
- v: enables, ISS

heparin binding (molecular function, GO:0008201)
- iHog: enables, ISS

histone H3K36 demethylase activity (molecular function, GO:0051864)
- GM12339: enables, ISS

histone H3K4me/H3K4me2/H3K4me3 demethylase activity (molecular function, GO:0034647)
- GM12339: enables, ISS

histone H3R17 methyltransferase activity (molecular function, GO:0035642)
- Art4: enables, ISS

histone H3R2 methyltransferase activity (molecular function, GO:0070611)
- Art4: enables, ISS

histone H3R26 methyltransferase activity (molecular function, GO:0140903)
- Art4: enables, ISS

insulin receptor binding (molecular function, GO:0005158)
- chico: enables, ISS

insulin-like growth factor receptor binding (molecular function, GO:0005159)
- chico: enables, ISS

iron ion binding (molecular function, GO:0005506)
- GM12339: enables, ISS

iron-sulfur cluster binding (molecular function, GO:0051536)
- Nubp1: enables, ISS

methylthioribulose 1-phosphate dehydratase activity (molecular function, GO:0046570)
- GM17635 (Probable methylthioribulose-1-phosphate dehydratase): enables, ISS

microtubule binding (molecular function, GO:0008017)
- spas: enables, ISS
- hook: enables, ISS
- Jupiter: enables, ISS

microtubule severing ATPase activity (molecular function, GO:0008568)
- spas: enables, ISS

molecular_function (molecular function, GO:0003674)
- cbx: enables, ND
- cue: enables, ND
- GM11335: enables, ND
- GM11956: enables, ND
- GM15681: enables, ND
- GM13534: enables, ND
- GM11958: enables, ND
- GM19805: enables, ND

molybdopterin synthase activity (molecular function, GO:0030366)
- Mocs2B: contributes to, ISS

molybdopterin-synthase sulfurtransferase activity (molecular function, GO:0061604)
- Uba4: enables, ISS

olfactory receptor activity (molecular function, GO:0004984)
- IR75a: enables, IMP PMID:27776356

phosphatidylcholine lysophospholipase A1 activity (molecular function, GO:0004622)
- sws: enables, ISS

protein homodimerization activity (molecular function, GO:0042803)
- iHog: enables, ISS

protein kinase activity (molecular function, GO:0004672)
- otk: enables, ISS

protein serine kinase activity (molecular function, GO:0106310)
- GM11705 (Serine/threonine-protein kinase GM11705): enables, ISS

protein serine/threonine kinase activity (molecular function, GO:0004674)
- GM11705: enables, ISS

protein serine/threonine phosphatase activity (molecular function, GO:0004722)
- fig (Protein phosphatase PTC7 homolog fig): enables, ISS

protein-arginine omega-N asymmetric methyltransferase activity (molecular function, GO:0035242)
- Art4: enables, ISS

protein-arginine omega-N monomethyltransferase activity (molecular function, GO:0035241)
- Art4: enables, ISS

protein-arginine omega-N symmetric methyltransferase activity (molecular function, GO:0035243)
- Art7 (Protein arginine N-methyltransferase 7): enables, ISS

protein-containing complex binding (molecular function, GO:0044877)
- His2B (Histone H2B): enables, ISS (has input NuA4 histone acetyltransferase complex)

ribosome binding (molecular function, GO:0043022)
- RpS21: enables, ISS

signaling receptor activity (molecular function, GO:0038023)
- otk: enables, ISS

single-stranded DNA binding (molecular function, GO:0003697)
- Dsec\GM12211: enables, ISS

structural constituent of cytoskeleton (molecular function, GO:0005200)
- Jupiter: enables, ISS

structural constituent of vitelline membrane (molecular function, GO:0008316)
- Vm32E: enables, ISS

tRNA binding (molecular function, GO:0000049)
- GM20632: enables, ISS

telomeric repeat DNA binding (molecular function, GO:0042162)
- cav: enables, ISS

transcription cis-regulatory region binding (molecular function, GO:0000976)
- mael: enables, ISS

translation elongation factor activity (molecular function, GO:0003746)
- mEFG1: enables, ISS

translation initiation factor activity (molecular function, GO:0003743)
- eIF3a: enables, ISS
- eIF3d1: enables, ISS
- eIF3b: enables, ISS
- eIF3d2: enables, ISS

translation repressor activity (molecular function, GO:0030371)
- smg: enables, ISS

trehalose transmembrane transporter activity (molecular function, GO:0015574)
- Tret1-1: enables, ISS
- Tret1-2: NOT enables, ISS

zinc ion binding (molecular function, GO:0008270)
- GM17635: enables, ISS
